Organism: Homo sapiens
Source: ChEA3 tissue library, hematopoietic
Content: genes co-expressed with the factor in samples of this tissue

Co-expressed genes (300):
HDAC10, INPPL1, DGKZ, CLCN7, TBC1D9B, ARHGEF1, SUN2, KCNAB2, SLC38A10, ANAPC2, LRCH4, TSC22D4, SLC75A1, MAN2B1, PIEZO1, PBX2, LENG8, PARP10, RP3-431A14.4, PNPLA2, STAC3, PPP6R1, BAG6, ARHGAP4, PKN1,
GRK2, WDTC1, PRRC2A, TELO2, NEURL4, CARD9, OSBPL5, SH3BP1, AKT1, ACADVL, CAPN1, DDX39B, CLASRP, UNC13D, GMIP, SSH3, CICP14, LTB4R2, PRR12, WAS, ZYX, STAT6, RP4-816N1.8, PLCB2, ZDHHC8,
PLXNB2, GANAB, TMEM259, SYNGAP1, U2AF2, ATXN2L, DPP7, RASGRP2, OS9, RP11-1212A22.1, FBXL19, ACTN4, ARHGEF2, LMF2, CPSF1, NDOR1, NCOR2, SRRM2, CHPF2, PPP1R9B, APH1A, MYO1G, ARHGAP45, PNPLA6, NOP53,
DCAF15, CAPN15, SPI1, RAB5C, MYO15B, BTBD2, SF3A2, INO80E, ARHGAP33, RP11-958N24.1, PKD1P1, HNRNPUL1, TRAF7, ATG16L2, ATP13A1, SDF4, SNRNP70, RPS6KA4, PPP1R12C, KIFC2, PLXND1, ARHGDIA, RALY, RAB44, HNRNPL,
NELFB, CTSZ, NBEAL2, NUP210, SH2B1, MBD6, CORO1A, ZNF865, DNM2, MBOAT7, CSK, FBRS, NUCB1, PRAM1, MLLT6, HNRNPUL2-BSCL2, ZNF768, MAPK8IP3, SYMPK, RASAL3, IMPDH1, FLNA, APOBR, NPEPL1, CIC,
BAHCC1, ZNF598, CHD3, GNAI2, CYBA, FES, TPP1, TMEM102, SPN, ZBTB12, ATXN7L3, TGOLN2, SF1, ARAP1, ACIN1, MTA1, LAMP1, INTS1, PITPNM1, RAB40C, ZNF316, RHOT2, USF2, MID1IP1, PFKL,
ACAP3, SYTL1, DLG4, SCRIB, CORO1B, PCSK4, KLF16, LSM14B, ADGRE5, CNOT3, TLE5, USP20, PTK2B, EEF2, GNB2, VIM, ZNF185, MCL1, MARK2, PARVG, P2RY4, TYK2, ZMIZ2, CLEC11A, WASH5P,
MAP3K11, RPS2P5, KDM5C, PBXIP1, SKIC2, ARRDC1, BRD2, RIN3, MYO1F, CCDC88B, SIPA1, ABHD17A, UBALD1, FLII, PTPN23, REXO1, FURIN, CSNK1G2, EFHD2, GSK3A, RP11-488L18.4, MAZ, GRK6, ZBTB7B, NRROS,
DAZAP1, ARFGAP1, TGFB1, HSF1, GRAMD4, IER2, CCDC188, ACTR1B, TNRC18, EHBP1L1, PI4KA, USP19, ELF4, MYH9, AC093162.5, AP5B1, ABHD16B, PPAN-P2RY11, NOP9, CTC-281F24.5, ZC3H3, UNC93B1, GNB1, AC005943.2, FMNL1,
RPL23AP42, PTBP1, GAA, TLN1, GOLGA8N, NUMA1, MEF2D, RGL2, MYO9B, GTPBP6, ESRRA, CPSF7, GRN, RNF166, MGAT4B, ATP6AP1, TEPSIN, RPL10A, HMG20B, RPS24, BLTP2, CLIP2, DLST, MIB2, CTSA,
LASP1, OGFR, TCIRG1, TUBGCP6, STING1, SUGP2, AC000078.5, MSN, H1-10, CEBPA, EIF4H, MOGS, FAM78A, CITED2, ANXA1, MYO18A, SENP3, PPP6R2, KMT2D, TPT1, PCNX3, TBKBP1, RUSF1, FUT4, HSD17B1P1,
RPL26, FUT7, MAN2C1, SART1, APLP2, CFD, TP53I13, CTDSP1, GSDMD, SF3A1, MYADM, DOCK2, HOMER3, SLC52A2, POLR2A, SBF1, UBA1, SBNO2, SLC4A2, PCBP1, RPS2, SCAF1, ZC3H7B, LIMD2, CHMP4B

Transcription factor: ATF6B (activating transcription factor 6 beta)
